DG(20:1n9/0:0/22:2n6)
Homo sapiens, Harmonizome dataset HMDB Metabolites of Enzymes

Link: http://www.hmdb.ca/metabolites/HMDB56225
Set type: metabolite
Association: protein-metabolite associations by manual literature curation
Measurement: association by literature curation

Genes (108):
AGK, PLCE1, ROCK1, DGKA, RASSF1, KSR1, RAF1, MOGAT1, CDS2, DGAT2, PLCB1, LIPC, PLCG1, PLEKHM3, RASGRP1, ARHGEF2, PNLIPRP3, ARHGAP45, MYO9B, PGS1, DGKQ, MOGAT3, RAPGEF2, TNS2, KSR2,
PLCB3, PRKCQ, LIPG, DGKG, SGMS1, DGKB, CDS1, PLCB4, PRKCD, PNPLA2, STAC3, GMIP, DGKK, RASGRP2, DGKD, CDC42BPA, DGAT2L6, PLCD3, DGKE, LIPE, PLCH1, RASGRP4, VAV3, PCYT1A, PLCD1,
UNC13B, TRPC7, PRKD3, DAGLA, MOGAT2, PLCB2, ARAF, DEF8, PLCG2, LPL, PRKCH, PLPP1, PNPLA4, DAGLB, PRKCA, SGMS2, PITPNM1, UNC13A, PRKCE, PRKCZ, DGKH, ARHGAP29, DGAT1, CHPT1, PRKCI,
LIPF, CDC42BPG, PNLIPRP2, UNC13C, CIT, DGKI, TRPC3, PNPLA3, PRKD2, CEL, PRKCB, PLEKHM1, CDC42BPB, SLC27A1, AKAP13, PLPP2, CDIPT, AWAT1, ARHGEF28, PLCZ1, PNLIPRP1, VAV2, ROCK2, GAL3ST1, PNLIP,
PRKD1, PLCD4, PLCH2, AWAT2, BRAF, PLPP3, PRKCG, TRPC6
